Oryctolagus cuniculus: curated Gene Ontology annotations (part 8 of 15)
Source: UniProt-GOA
Evidence codes: EXP inferred from experiment; IC inferred by curator; IDA direct assay; IMP mutant phenotype; IPI physical interaction; ISS sequence or structural similarity; NAS non-traceable author statement; ND no data; TAS traceable author statement

structural constituent of cytoskeleton (molecular function, GO:0005200)
- ACTA2: enables, NAS PMID:12119014

structural constituent of egg coat (molecular function, GO:0035804)
- ZP3: enables, IDA PMID:22842159
- ZP4: enables, IDA PMID:22842159
- ZP1: enables, IDA PMID:22842159
- ZP2: enables, IDA PMID:22842159; enables, ISS

structural constituent of muscle (molecular function, GO:0008307)
- MYL1 (Myosin light chain 1/3, skeletal muscle isoform): enables, ISS
- CAPN3: enables, ISS
- MYL2 (Myosin regulatory light chain 2, ventricular/cardiac muscle isoform): enables, ISS
- MYH11: enables, IMP PMID:9147986; enables, ISS

structural constituent of ribosome (molecular function, GO:0003735)
- RPS9: enables, IDA PMID:23873042
- RPS21: enables, IDA PMID:23873042
- RPS16: enables, IDA PMID:23873042
- RPS20: enables, IDA PMID:23873042
- RPS8: enables, IDA PMID:23873042
- RPS15A: enables, IDA PMID:23873042
- RPS12: enables, IDA PMID:23873042
- RPS15: enables, IDA PMID:23873042
- RPS13: enables, IDA PMID:23873042
- RPS5: enables, IDA PMID:23873042
- G1TS40: enables, IDA PMID:23873042
- RPS23: enables, IDA PMID:23873042
- RPS25: enables, IDA PMID:23873042
- RPS18: enables, IDA PMID:23873042
- RPS29: enables, IDA PMID:23873042
- RPS27A: enables, IDA PMID:23873042
- RPS19: enables, IDA PMID:23873042
- RPSA: enables, IDA PMID:23873042
- RPS10: enables, IDA PMID:23873042
- RPS26: enables, IDA PMID:23873042
- RPS3A: enables, IDA PMID:23873042
- G1U2Z9: enables, IDA PMID:23873042
- RPS7: enables, IDA PMID:23873042
- RPS17: enables, IDA PMID:23873042
- RPS28: enables, IDA PMID:23873042
- RPS4X: enables, IDA PMID:23873042
- RPS27: enables, IDA PMID:23873042
- RPS3: enables, IDA PMID:23873042
- RPS11: enables, IDA PMID:23873042
- RPS6: enables, IDA PMID:23873042

succinate transmembrane transporter activity (molecular function, GO:0015141)
- SLC13A2: enables, IDA PMID:28731330

sucrose alpha-glucosidase activity (molecular function, GO:0004575)
- SI: enables, ISS

supercoiled DNA binding (molecular function, GO:0097100)
- HMGB1: enables, ISS
- LOC100358571: enables, ISS

superoxide dismutase activity (molecular function, GO:0004784)
- SOD1: enables, ISS
- SOD2: enables, ISS

tRNA-specific ribonuclease activity (molecular function, GO:0004549)
- ANG: enables, ISS

tau protein binding (molecular function, GO:0048156)
- FKBP4: enables, IPI with UniProtKB:P10636 PMID:20133804

tau-protein kinase activity (molecular function, GO:0050321)
- CSNK1D: enables, ISS

telethonin binding (molecular function, GO:0031433)
- titin (Ig-like domain-containing protein): enables, IPI with UniProtKB:O15273 PMID:9817758

thiamine phosphate phosphatase activity (molecular function, GO:0042131)
- ACP3: enables, ISS

thiamine transmembrane transporter activity (molecular function, GO:0015234)
- SLC22A2: enables, ISS
- SLC47A1: enables, ISS

threonine aldolase activity (molecular function, GO:0004793)
- SHMT1: enables, EXP PMID:5699057

thyroid hormone binding (molecular function, GO:0070324)
- G1SQF0: enables, ISS

thyroid hormone transmembrane transporter activity (molecular function, GO:0015349)
- SLC7A8: enables, ISS

thyroxine 5'-deiodinase activity (molecular function, GO:0004800)
- DIO1: enables, IDA PMID:18466079

thyroxine 5-deiodinase activity (molecular function, GO:0033798)
- DIO1: enables, IDA PMID:18466079

titin binding (molecular function, GO:0031432)
- ACTA1: enables, IPI with UniProtKB:G4SLH0 PMID:20346955
- CAPN3: enables, ISS

toxic substance binding (molecular function, GO:0015643)
- RYR1: enables, IDA (occurs in skeletal muscle tissue; has input ryanodine) PMID:9857007
- ALB: enables, ISS

transcription cis-regulatory region binding (molecular function, GO:0000976)
- PPARG: enables, ISS
- AR: enables, ISS

transcription coactivator activity (molecular function, GO:0003713)
- PPARGC1A: enables, ISS
- PRKCB: enables, ISS
- MED1: enables, ISS

transcription coactivator binding (molecular function, GO:0001223)
- Q7YSE5: enables, ISS

transcription coregulator activity (molecular function, GO:0003712)
- MED1: enables, ISS

transcription corepressor activity (molecular function, GO:0003714)
- HDAC3 (Histone deacetylase 3): enables, ISS
- MED1: enables, ISS

transforming growth factor beta binding (molecular function, GO:0050431)
- TGFBR1: enables, ISS
- TGFB3: enables, ISS

transforming growth factor beta receptor activity, type I (molecular function, GO:0005025)
- TGFBR1: enables, ISS

transforming growth factor beta receptor binding (molecular function, GO:0005160)
- Q6T7C3: enables, ISS
- TGFB2: enables, ISS

transition metal ion binding (molecular function, GO:0046914)
- PPP1CA: enables, ISS

translation elongation factor activity (molecular function, GO:0003746)
- EEF1A2: enables, IDA PMID:25326326; enables, IDA PMID:9518480
- EEF2: enables, IDA PMID:29453282; enables, IDA PMID:30517857
- EEF1A1: enables, IDA PMID:27863242
- Translation elongation factor 1, EEF1A2 variant complex: enables, NAS PMID:25326326
- Translation elongation factor 1, EEF1A1 variant complex: enables, NAS PMID:25326326

translation elongation factor binding (molecular function, GO:0061770)
- SERBP1: enables, IPI with UniProtKB:P55823 PMID:30355441

translation factor activity, RNA binding (molecular function, GO:0008135)
- EIF4G2: enables, ISS

translation initiation factor activity (molecular function, GO:0003743)
- EIF2S2: enables, ISS
- EIF2B4: contributes to, ISS
- EIF2S3: enables, NAS PMID:3745199; enables, NAS PMID:3592677; enables, NAS PMID:1911855
- EIF4E: enables, ISS
- EIF2B5: contributes to, ISS
- EIF2S1: enables, NAS PMID:3592677; enables, NAS PMID:3745199
- EIF3I: enables, ISS
- EIF4G2: enables, IDA PMID:9030685; enables, ISS
- EIF2B2: contributes to, ISS

translation release factor activity (molecular function, GO:0003747)
- Q9N2G7 (Tr-type G domain-containing protein): enables, ISS

translation repressor activity (molecular function, GO:0030371)
- SERBP1: enables, IDA PMID:30355441
- IFRD2: enables, IDA PMID:30355441

translation termination factor activity (molecular function, GO:0008079)
- ETF1: enables, ISS

transmembrane protein transporter activity (molecular function, GO:0008320)
- TMED10: enables, ISS

transmembrane receptor protein tyrosine phosphatase activity (molecular function, GO:0005001)
- PTPRM: enables, ISS

transmembrane signaling receptor activity (molecular function, GO:0004888)
- Trpv1: enables, ISS
- CD28: enables, ISS

transmembrane transporter activity (molecular function, GO:0022857)
- SLC22A1: enables, ISS
- SLC47A2: enables, IDA PMID:17442726
- SLC22A2: enables, ISS
- SLC22A8: enables, ISS
- SLC47A1: enables, IDA PMID:17442726
- SLC22A7: enables, ISS
- SLC22A6: enables, ISS

transmembrane transporter binding (molecular function, GO:0044325)
- CACNA1S: enables, IPI with UniProtKB:P11716 PMID:12620094
- RYR1: enables, IPI with UniProtKB:P22002 PMID:11576544

triacylglycerol lipase activity (molecular function, GO:0004806)
- PNLIP: enables, ISS
- PLB1: enables, ISS
- AADAC: enables, EXP PMID:9665742
- LIPC: enables, IDA PMID:1770315; enables, ISS

trimethylamine monooxygenase activity (molecular function, GO:0034899)
- FMO3: enables, ISS
- FMO1: enables, ISS

triose-phosphate isomerase activity (molecular function, GO:0004807)
- TPI1: enables, IDA PMID:2021650

tripeptide transmembrane transporter activity (molecular function, GO:0042937)
- SLC15A2: enables, ISS
- SLC15A1: enables, IDA PMID:8139693

tropomyosin binding (molecular function, GO:0005523)
- ACTA1: enables, IPI with UniProtKB:G3UPJ2 PMID:16179973
- TNNT2: enables, ISS

troponin C binding (molecular function, GO:0030172)
- TNNT2: enables, ISS

troponin I binding (molecular function, GO:0031013)
- ACTA1: enables, IPI with UniProtKB:P19429 PMID:25771144; enables, IPI with UniProtKB:P19429, UniProtKB:P58772 PMID:25771144
- TNNT2: enables, ISS
- TPM1: enables, IPI with UniProtKB:P19429, UniProtKB:P68135 PMID:25771144

troponin T binding (molecular function, GO:0031014)
- TNNI2 (Troponin I, fast skeletal muscle): enables, IPI with UniProtKB:P45378 PMID:15507453
- TNNC2 (Troponin C, skeletal muscle): enables, IPI with UniProtKB:P45378 PMID:9724539; enables, IPI with UniProtKB:P45378 PMID:8987992

tryptophan 5-monooxygenase activity (molecular function, GO:0004510)
- TPH1 (Tryptophan 5-hydroxylase 1): enables, ISS

tryptophan-tRNA ligase activity (molecular function, GO:0004830)
- WARS1: enables, ISS

tubulin binding (molecular function, GO:0015631)
- GJA1: enables, ISS

type 1 vasoactive intestinal polypeptide receptor binding (molecular function, GO:0031891)
- VIP: enables, ISS

type 2 metabotropic glutamate receptor binding (molecular function, GO:0031799)
- NHERF2: enables, IPI with UniProtKB:P31421 PMID:28392297

type 3 metabotropic glutamate receptor binding (molecular function, GO:0031800)
- NHERF2: enables, IPI with UniProtKB:P31422 PMID:28392297

type I transforming growth factor beta receptor binding (molecular function, GO:0034713)
- TGFB3: enables, ISS

type II activin receptor binding (molecular function, GO:0070699)
- MAGI2: enables, ISS

type II transforming growth factor beta receptor binding (molecular function, GO:0005114)
- Q6T7C3: enables, ISS
- TGFB3: enables, ISS
- TGFB2: enables, ISS

type III transforming growth factor beta receptor binding (molecular function, GO:0034714)
- Q6T7C3: enables, ISS
- TGFB3: enables, ISS
- TGFB2: enables, ISS

ubiquitin binding (molecular function, GO:0043130)
- NOD2: enables, ISS

ubiquitin conjugating enzyme activity (molecular function, GO:0061631)
- UBE2B: enables, ISS

ubiquitin ligase complex scaffold activity (molecular function, GO:0160072)
- CUL5: enables, ISS

ubiquitin protein ligase activity (molecular function, GO:0061630)
- RNF123: enables, ISS
- HLTF: enables, ISS

ubiquitin protein ligase binding (molecular function, GO:0031625)
- CLU: enables, ISS

ubiquitin-protein transferase activity (molecular function, GO:0004842)
- UBE2B: enables, ISS (has input UniProtKB:P35222)
- UBE2Q2: enables, ISS
- RAG1: enables, ISS
- UBE2R2 (Ubiquitin-conjugating enzyme E2 R2): enables, ISS

urea transmembrane transporter activity (molecular function, GO:0015204)
- SLC14A2: enables, IDA PMID:8413669; enables, IDA PMID:8997401

vascular endothelial growth factor receptor 1 binding (molecular function, GO:0043183)
- VEGFA: enables, ISS

vascular endothelial growth factor receptor 2 binding (molecular function, GO:0043184)
- VEGFA: enables, ISS

vascular endothelial growth factor receptor binding (molecular function, GO:0005172)
- VEGFA: enables, ISS

vinculin binding (molecular function, GO:0017166)
- ACTN1: enables, ISS

virus receptor activity (molecular function, GO:0001618)
- HYAL1: NOT enables, ISS in interaction with taxon 11746
- HYAL2: enables, ISS

vitamin D 25-hydroxylase activity (molecular function, GO:0030343)
- CYP27A1: enables, ISS

vitamin transmembrane transporter activity (molecular function, GO:0090482)
- SLC5A6: enables, ISS

voltage-gated calcium channel activity (molecular function, GO:0005245)
- CACNA2D1: contributes to, IDA PMID:21383000
- CACNA1S: enables, IDA PMID:25548159; enables, IDA PMID:27621462; enables, IDA PMID:15201141
- CACNA1C: enables, IDA PMID:2169433; enables, IDA PMID:2474130; enables, IDA PMID:9278523
- CACNA1A: enables, ISS
- RYR1: enables, ISS
- CACNA1B: enables, IDA PMID:8386525; contributes to, IDA PMID:16049174
- CACNA1E (Voltage-dependent R-type calcium channel subunit alpha-1E): enables, ISS
- Cav1.1 voltage-gated calcium channel complex, CACNA2D1-CACNB1-CACNG1 variant: enables, NAS PMID:22982493

voltage-gated calcium channel activity involved in regulation of presynaptic cytosolic calcium levels (molecular function, GO:0099626)
- CACNA1A: enables, IDA PMID:17068255; enables, EXP PMID:17068255

voltage-gated channel activity (molecular function, GO:0022832)
- VDAC1: enables, ISS

voltage-gated chloride channel activity (molecular function, GO:0005247)
- CLCN6: enables, ISS
- CLCN2: enables, ISS
- CLCN3: enables, ISS

voltage-gated monoatomic anion channel activity (molecular function, GO:0008308)
- VDAC1: enables, ISS

voltage-gated monoatomic cation channel activity (molecular function, GO:0022843)
- TMEM109: enables, IDA (has input potassium(1+); has input calcium(2+)) PMID:21381722
- HCN1: enables, ISS

voltage-gated monoatomic ion channel activity (molecular function, GO:0005244)
- VDAC2: enables, ISS (has input chloride; has input potassium(1+))
- VDAC1: enables, ISS (has input chloride; has input potassium(1+))

voltage-gated potassium channel activity (molecular function, GO:0005249)
- KCNQ1: enables, ISS
- KCNB1: enables, ISS
- HCN4: enables, IDA PMID:10212270; enables, ISS
- KCNA5: enables, IDA PMID:7556635
- KCNH2: enables, ISS
- KCND2: enables, ISS
- HCN1: enables, ISS
- KCNE1: NOT enables, ISS
- KCNA2: enables, IDA PMID:11717161; enables, IMP PMID:19389710; enables, ISS
- KCNMA1: enables, IDA PMID:9362339

voltage-gated sodium channel activity (molecular function, GO:0005248)
- SCN9A: enables, ISS

water channel activity (molecular function, GO:0015250)
- AQP2: enables, ISS
- MIP: enables, ISS

water transmembrane transporter activity (molecular function, GO:0005372)
- SLC5A1: enables, ISS

xenobiotic transmembrane transporter activity (molecular function, GO:0042910)
- SLC22A1: enables, IDA PMID:12060594
- SLC47A2: enables, IDA PMID:17442726
- SLC22A8: enables, ISS
- SLC22A6: enables, ISS

zinc ion binding (molecular function, GO:0008270)
- MT3: enables, ISS
- SOD1: enables, ISS
- P11957: enables, ISS
- HRG: enables, ISS
- P80292: enables, ISS
- DPEP1: enables, ISS
- MME: enables, IDA PMID:3162886
- TES: enables, ISS
- P80291: enables, ISS
- P18055: enables, ISS
- MMP13: enables, ISS
- RAG2: enables, ISS
- RAG1: enables, ISS
- RGN: enables, ISS
- P80289: enables, ISS
- P80290: enables, ISS

zymogen binding (molecular function, GO:0035375)
- Dmbt1: enables, ISS

(R)-carnitine transmembrane transport (biological process, GO:1902270)
- SLC22A1: involved in, ISS

2-oxoglutarate metabolic process (biological process, GO:0006103)
- GOT2: involved in, ISS

3'-UTR-mediated mRNA stabilization (biological process, GO:0070935)
- MAPKAPK2: involved in, ISS

ADP transport (biological process, GO:0015866)
- SLC25A4: involved in, ISS

AV node cell to bundle of His cell communication (biological process, GO:0086067)
- CXADR: involved in, ISS

B cell activation (biological process, GO:0042113)
- CD86: involved in, ISS
- PRKCB: involved in, ISS

B cell apoptotic process (biological process, GO:0001783)
- BAX: involved in, ISS

B cell differentiation (biological process, GO:0030183)
- TPD52: involved in, ISS
- RAG2: involved in, ISS
- RAG1: involved in, ISS

B cell receptor signaling pathway (biological process, GO:0050853)
- PRKCB: involved in, ISS

BMP signaling pathway (biological process, GO:0030509)
- G1TF43: involved in, ISS (results in morphogenesis of ophthalmic nerve)
- BMP2: involved in, ISS

C21-steroid hormone biosynthetic process (biological process, GO:0006700)
- CYP11A1: involved in, ISS
- CYP27A1: involved in, ISS

CDP-diacylglycerol biosynthetic process (biological process, GO:0016024)
- CDS1: involved in, ISS

COPI-coated vesicle budding (biological process, GO:0035964)
- TMED10: involved in, ISS

CRD-mediated mRNA stabilization (biological process, GO:0070934)
- YBX1: involved in, ISS

D-aspartate import across plasma membrane (biological process, GO:0070779)
- SLC1A1: involved in, IMP PMID:20424168; involved in, IDA PMID:1280334

D-glucose transmembrane transport (biological process, GO:1904659)
- SLC2A3: involved in, ISS
- SLC5A1: involved in, IDA PMID:7537337
- SLC2A1: involved in, ISS

D-sorbitol metabolic process (biological process, GO:0006060)
- AKR1B1: involved in, ISS

DNA catabolic process (biological process, GO:0006308)
- DNASE1: involved in, ISS PMID:29191910

DNA damage response (biological process, GO:0006974)
- MYC: involved in, ISS
- RAD51: involved in, ISS
- MAPKAPK2: involved in, ISS
- TP53: involved in, ISS

DNA geometric change (biological process, GO:0032392)
- HMGB1: involved in, ISS
- LOC100358571: involved in, ISS
- G1SQ29: involved in, ISS

DNA replication-dependent chromatin assembly (biological process, GO:0006335)
- NASP: acts upstream of or within, ISS; involved in, ISS

DNA topological change (biological process, GO:0006265)
- LOC100358571: involved in, ISS

ERAD pathway (biological process, GO:0036503)
- HSP90B1: involved in, ISS

ERBB2-ERBB3 signaling pathway (biological process, GO:0038133)
- MYOC: involved in, ISS

ERK1 and ERK2 cascade (biological process, GO:0070371)
- G1SQF0: involved in, ISS

G protein-coupled dopamine receptor signaling pathway (biological process, GO:0007212)
- GNB5: involved in, ISS

G protein-coupled glutamate receptor signaling pathway (biological process, GO:0007216)
- GRM6: involved in, ISS

G protein-coupled opsin signaling pathway (biological process, GO:0016056)
- RHO: involved in, ISS

G protein-coupled receptor signaling pathway (biological process, GO:0007186)
- GNB5: involved in, ISS
- CGA: involved in, ISS
- FSHB: involved in, ISS

G protein-coupled receptor signaling pathway, coupled to cyclic nucleotide second messenger (biological process, GO:0007187)
- ANXA1: involved in, ISS

G2/M transition of mitotic cell cycle (biological process, GO:0000086)
- CDK14: involved in, ISS

GABA shunt (biological process, GO:0006540)
- ALDH1A1: involved in, ISS

GCN2-mediated signaling (biological process, GO:0140469)
- IMPACT: involved in, ISS

Golgi organization (biological process, GO:0007030)
- ARL1: involved in, ISS
- RAB2A: involved in, ISS

HRI-mediated signaling (biological process, GO:0140468)
- EIF2AK1: involved in, ISS
- EIF2S1: involved in, ISS

IRES-dependent translational initiation of linear mRNA (biological process, GO:0002192)
- RBM4: involved in, ISS

L-arginine transmembrane transport (biological process, GO:1903826)
- CLN3: involved in, ISS

L-ascorbic acid biosynthetic process (biological process, GO:0019853)
- RGN: involved in, ISS

L-aspartate import across plasma membrane (biological process, GO:0140009)
- SLC1A1: involved in, IDA PMID:1280334; involved in, ISS

L-cysteine transport (biological process, GO:0042883)
- SLC1A1: involved in, ISS

L-cystine transport (biological process, GO:0015811)
- SLC7A9: involved in, ISS

L-fucose catabolic process (biological process, GO:0042355)
- HSD17B14: involved in, ISS

L-glutamate import across plasma membrane (biological process, GO:0098712)
- SLC1A1: involved in, ISS

L-glutamate transmembrane transport (biological process, GO:0015813)
- SLC1A1: involved in, ISS

L-glutamine transport (biological process, GO:0006868)
- SLC1A5: involved in, ISS

L-homocysteine catabolic process (biological process, GO:0043418)
- CBS: involved in, ISS

L-leucine import across plasma membrane (biological process, GO:1903801)
- SLC3A2: involved in, ISS

L-leucine transport (biological process, GO:0015820)
- SLC3A2: involved in, ISS

L-serine biosynthetic process (biological process, GO:0006564)
- PSAT1: involved in, ISS

L-serine catabolic process (biological process, GO:0006565)
- AGXT: involved in, IDA PMID:10347152

L-serine metabolic process (biological process, GO:0006563)
- SHMT2: involved in, ISS
- CBS: involved in, ISS
- SHMT1: involved in, ISS

L-tryptophan transmembrane transport (biological process, GO:1904556)
- SLC7A5: involved in, ISS

L-valine catabolic process (biological process, GO:0006574)
- HIBADH: involved in, ISS

MAPK cascade (biological process, GO:0000165)
- MYC: involved in, ISS

N-acylethanolamine metabolic process (biological process, GO:0070291)
- NAAA: involved in, ISS

N-acylphosphatidylethanolamine metabolic process (biological process, GO:0070292)
- NAAA: involved in, ISS

N-terminal protein amino acid acetylation (biological process, GO:0006474)
- AANAT: involved in, ISS

N-terminal protein myristoylation (biological process, GO:0006499)
- PPM1A: involved in, ISS

O-acyl-L-carnitine transmembrane transport (biological process, GO:1902616)
- SLC22A1: involved in, ISS

PERK-mediated unfolded protein response (biological process, GO:0036499)
- EIF2S1: involved in, ISS

RNA polymerase II promoter clearance (biological process, GO:0001111)
- PPP1CA: involved in, ISS

RNA polymerase II transcription initiation surveillance (biological process, GO:0160240)
- PPP2CA: involved in, ISS

RNA transport (biological process, GO:0050658)
- YBX1: involved in, ISS

Rac protein signal transduction (biological process, GO:0016601)
- AIF1: involved in, ISS

S-adenosylmethionine metabolic process (biological process, GO:0046500)
- GNMT: involved in, ISS

S-shaped body morphogenesis (biological process, GO:0072050)
- Q6PVU4: involved in, ISS

SMAD protein signal transduction (biological process, GO:0060395)
- MAGI2: involved in, ISS

T cell activation involved in immune response (biological process, GO:0002286)
- F2RL1: involved in, ISS

T cell chemotaxis (biological process, GO:0010818)
- LOC100348776: involved in, ISS

T cell costimulation (biological process, GO:0031295)
- CAV1: involved in, ISS

T cell differentiation (biological process, GO:0030217)
- CD4: involved in, ISS PMID:1533274

T cell differentiation in thymus (biological process, GO:0033077)
- RAG2: involved in, ISS
- RAG1: involved in, ISS

T cell homeostasis (biological process, GO:0043029)
- PPP2CA: involved in, ISS

T cell mediated cytotoxicity (biological process, GO:0001913)
- G1SQF0: involved in, ISS

T cell receptor signaling pathway (biological process, GO:0050852)
- EIF2B4: involved in, ISS
- EIF2B5: involved in, ISS
- CD247: involved in, ISS
- CD3E: involved in, ISS
- EIF2B2: involved in, ISS

T cell selection (biological process, GO:0045058)
- CD4: involved in, ISS PMID:9551897

T-helper 17 cell lineage commitment (biological process, GO:0072540)
- IL6: involved in, ISS

TOR signaling (biological process, GO:0031929)
- RPS6KB1: involved in, ISS

TRAM-dependent toll-like receptor 4 signaling pathway (biological process, GO:0035669)
- PRKCE: involved in, ISS

V(D)J recombination (biological process, GO:0033151)
- RAG2: involved in, ISS
- RAG1: involved in, ISS

absorption of visible light (biological process, GO:0016038)
- RHO: involved in, ISS
- OPN1MW: involved in, ISS

acetylcholine transport (biological process, GO:0015870)
- SLC22A1: involved in, ISS
- SLC22A2: involved in, ISS

acrosome assembly (biological process, GO:0001675)
- PLN: involved in, ISS

acrosome reaction (biological process, GO:0007340)
- ACR: involved in, ISS

actin crosslink formation (biological process, GO:0051764)
- DPYSL3: involved in, ISS

actin cytoskeleton organization (biological process, GO:0030036)
- ANXA1: involved in, ISS
- CXADR: involved in, ISS

actin filament bundle assembly (biological process, GO:0051017)
- AIF1: involved in, ISS
- ACTA1: involved in, IDA PMID:15640140
- MYO1B: involved in, ISS
- EZR: involved in, ISS
- DPYSL3: involved in, ISS

actin filament capping (biological process, GO:0051693)
- GSN (Gelsolin): involved in, IDA PMID:1447300

actin filament polymerization (biological process, GO:0030041)
- AIF1: involved in, ISS
- ACTA1: involved in, IDA PMID:15640140
- ANG: involved in, ISS

actin filament-based movement (biological process, GO:0030048)
- MYO1B: involved in, ISS
- P02562: involved in, IDA PMID:16179973

action potential (biological process, GO:0001508)
- KCNB1: involved in, ISS

action potential propagation (biological process, GO:0098870)
- SCN9A: involved in, ISS

activation of adenylate cyclase activity (biological process, GO:0007190)
- ACR: involved in, ISS

activation of innate immune response (biological process, GO:0002218)
- HSP90AA1: involved in, ISS

activation of plasma proteins involved in acute inflammatory response (biological process, GO:0002541)
- F3: involved in, ISS

activation of protein kinase B activity (biological process, GO:0032148)
- MT3: involved in, ISS
- PPIA: involved in, ISS

activin receptor signaling pathway (biological process, GO:0032924)
- TGFBR1: involved in, ISS

acute-phase response (biological process, GO:0006953)
- LBP: involved in, IDA PMID:2477488
- AHSG (Alpha-2-HS-glycoprotein): involved in, ISS

adaptive immune response (biological process, GO:0002250)
- CX3CR1: involved in, ISS

adaptive thermogenesis (biological process, GO:1990845)
- UCP1: involved in, ISS
- SORL1: involved in, ISS
- SLC25A4: involved in, ISS
- S100B: involved in, ISS

adenine nucleotide transport (biological process, GO:0051503)
- SLC25A24: involved in, ISS

adenosine metabolic process (biological process, GO:0046085)
- ACP3: involved in, ISS

adenylate cyclase-activating G protein-coupled receptor signaling pathway (biological process, GO:0007189)
- SCT: involved in, ISS
- CALCR: involved in, IDA PMID:8940110
- SCTR: involved in, ISS
- TACR3: involved in, ISS
- ADCY5: involved in, ISS
- PF4: involved in, ISS
- VIP: involved in, ISS
- TACR2: involved in, ISS

adenylate cyclase-inhibiting G protein-coupled receptor signaling pathway (biological process, GO:0007193)
- HTR1D: involved in, ISS
- ADORA3: involved in, ISS

adenylate cyclase-inhibiting serotonin receptor signaling pathway (biological process, GO:0007198)
- HTR1B: involved in, ISS

adenylate cyclase-modulating G protein-coupled receptor signaling pathway (biological process, GO:0007188)
- PTGER4: involved in, ISS

adherens junction assembly (biological process, GO:0034333)
- RAMP2: involved in, ISS

alpha-glucoside transport (biological process, GO:0000017)
- SLC5A1: involved in, IDA (has input methyl alpha-D-glucopyranoside) PMID:7537337

alpha-ketoglutarate transport (biological process, GO:0015742)
- SLC22A7: involved in, ISS
- SLC22A6: involved in, ISS
- SLC13A2: involved in, ISS

alternative mRNA splicing, via spliceosome (biological process, GO:0000380)
- SRSF6: involved in, ISS

amine metabolic process (biological process, GO:0009308)
- INMT: involved in, ISS

ammonium homeostasis (biological process, GO:0097272)
- SLC12A1: involved in, IDA PMID:12657561

ammonium transmembrane transport (biological process, GO:0072488)
- RHBG: involved in, ISS
- RHCG: involved in, ISS

amylin receptor signaling pathway (biological process, GO:0097647)
- IAPP: involved in, ISS

amyloid precursor protein catabolic process (biological process, GO:0042987)
- CLN3: involved in, ISS

amyloid-beta metabolic process (biological process, GO:0050435)
- MME: involved in, ISS

anatomical structure formation involved in morphogenesis (biological process, GO:0048646)
- Q6PVU4: involved in, ISS

anatomical structure morphogenesis (biological process, GO:0009653)
- Q6PVU4: involved in, ISS

androgen biosynthetic process (biological process, GO:0006702)
- MED1: involved in, ISS

androgen receptor signaling pathway (biological process, GO:0030521)
- AR: involved in, ISS

angiogenesis (biological process, GO:0001525)
- RAMP2: involved in, ISS
- ANG: involved in, ISS
- VEGFA: involved in, ISS
- MED1: involved in, ISS

angiotensin maturation (biological process, GO:0002003)
- ACE: involved in, ISS

angiotensin-activated signaling pathway (biological process, GO:0038166)
- CA2: involved in, ISS

anterior/posterior axis specification (biological process, GO:0009948)
- Q6PVU4: involved in, ISS

anterior/posterior pattern specification (biological process, GO:0009952)
- Q6PVU4: involved in, ISS

antibiotic metabolic process (biological process, GO:0016999)
- DPEP1: involved in, ISS

antifungal innate immune response (biological process, GO:0061760)
- CX3CR1: involved in, ISS

antigen processing and presentation of exogenous peptide antigen via MHC class II (biological process, GO:0019886)
- CTSE: involved in, ISS

antimicrobial humoral immune response mediated by antimicrobial peptide (biological process, GO:0061844)
- P01376 (Corticostatin-3): involved in, IDA PMID:10496312

apoptotic DNA fragmentation (biological process, GO:0006309)
- FOXL2: involved in, ISS

apoptotic cell clearance (biological process, GO:0043277)
- TYRO3: involved in, ISS
- ALOX15: involved in, ISS

apoptotic mitochondrial changes (biological process, GO:0008637)
- BAX: involved in, ISS

apoptotic process (biological process, GO:0006915)
- PPIA: involved in, ISS
- OGT: involved in, ISS
- STK17A: involved in, IMP PMID:11279167
- VDAC1: involved in, ISS

apoptotic signaling pathway (biological process, GO:0097190)
- BAX: involved in, ISS

arachidonate metabolic process (biological process, GO:0019369)
- PNPLA8: involved in, ISS
- PLA2G4A: involved in, ISS
- GPX1: involved in, ISS
- EPHX1: involved in, ISS
- ALOX15: involved in, IDA PMID:9600854; involved in, ISS

aspartate metabolic process (biological process, GO:0006531)
- GOT2: involved in, ISS

astrocyte cell migration (biological process, GO:0043615)
- LOC100348776: involved in, ISS

astrocyte development (biological process, GO:0014002)
- EIF2B5: involved in, ISS

astrocyte differentiation (biological process, GO:0048708)
- EIF2B5: involved in, ISS

auditory receptor cell stereocilium organization (biological process, GO:0060088)
- SOD1: involved in, ISS
